Gene list: Fat-myofibroblast Cell
Species: Homo sapiens
Database: Enrichr library Tabula Sapiens
Set type: marker genes of a cell type
Resource: https://tabula-sapiens-portal.ds.czbiohub.org/

Genes (100):
ACTA2, ACTG1, ADAMTS1, ADIRF, C11orf96, CALD1, CEBPD, DSTN, EEF1A1, EGR1, EIF1, FABP4, FAU, FOS, FTH1, GADD45B, H3-3B, HSP90AA1, HSP90AB1, HSPA1A, IGFBP5, IGFBP7, LGALS1, MT-ATP6, MT-CO1,
MT-CO2, MT-CO3, MT-CYB, MT-ND1, MT-ND2, MT-ND3, MT-ND4, MT1E, MT1M, MT2A, MYH11, MYL6, MYL9, PTMA, RGS5, RPL10A, RPL11, RPL12, RPL13A, RPL14, RPL15, RPL18, RPL18A, RPL19, RPL21,
RPL23A, RPL27A, RPL29, RPL3, RPL30, RPL32, RPL34, RPL35A, RPL37, RPL37A, RPL39, RPL41, RPL5, RPL6, RPL7A, RPL8, RPL9, RPLP1, RPLP2, RPS11, RPS13, RPS14, RPS16, RPS18, RPS19,
RPS2, RPS21, RPS23, RPS24, RPS27, RPS27A, RPS28, RPS3, RPS3A, RPS4X, RPS6, RPS7, RPS8, RPS9, S100A4, S100A6, SPARCL1, STEAP4, TAGLN, TIMP3, TMSB4X, TPM1, TPM2, TPT1, VIM
